GO term: chitin synthase activity
Species: Nakaseomyces glabratus CBS 138
Database: Gene Ontology annotations
Description: Catalysis of the reaction: UDP-N-acetyl-D-glucosamine + [->4)-N-acetyl-beta-D-glucosaminyl-(1-](n) = UDP + [->4)-N-acetyl-beta-D-glucosaminyl-(1-](n+1).
Identifier: GO:0004100
Parent terms: is a acetylglucosaminyltransferase activity
Aspect: molecular function
Evidence codes: IEA electronic annotation

Genes annotated directly (1):
- CHS3 (chitin synthase CHS3): enables, IEA
